# Familial paroxysmal ataxia

Organism: Homo sapiens
Source: Orphanet rare diseases and associated genes

A form of hereditary episodic ataxia (EA) characterized by paroxysmal episodes of ataxia lasting hours, with interictal nystagmus and mildly progressive ataxia.

Associated genes (1):
- CACNA1A (calcium voltage-gated channel subunit alpha1 A): disease-causing germline mutation(s) (loss of function), PMID:20301674

Identifier: ORPHA:97
Parent terms: is a Neurological channelopathy of the central nervous system due to a genetic calcium channel defect; is a Hereditary episodic ataxia
